Organism: Mus musculus
Source: CellMarker 2.0
Tissue: Heart muscle
Condition: normal

Marker genes (1):
- Bmp2 (bone morphogenetic protein 2): experiment (PMID 33321106)

Cell type: Mesenchymal cell, Heart muscle
Cell Ontology: CL:0008019
Papers: Modeling Human TBX5 Haploinsufficiency Predicts Regulatory Networks for Congenital Heart Disease. Developmental cell 2020 (PMID 33321106)
